# uniporter activity

Organism: Macaca mulatta
Source: Gene Ontology annotations
Aspect: molecular function
Evidence codes: IBA biological aspect of ancestor; IEA electronic annotation

Catalysis of the transport of a single molecular species across a membrane; transport is independent of the movement of any other molecular species.

Genes annotated directly (2):
- MCU (mitochondrial calcium uniporter): enables, IEA; IBA
- SLC16A12 (solute carrier family 16 member 12): enables, IEA

Further genes annotated to more specific terms (6):
- MFSD1 (major facilitator superfamily domain containing 1)
- SLC17A6 (solute carrier family 17 member 6)
- SLC17A7 (solute carrier family 17 member 7)
- SLC17A8 (solute carrier family 17 member 8)
- SLC17A9 (solute carrier family 17 member 9)
- UCP2 (uncoupling protein 2)

Identifier: GO:0015292
Synonyms: facilitated diffusion carrier; single-species transporter activity
Parent terms: is a secondary active transmembrane transporter activity
Child terms with annotated genes: membrane potential driven uniporter activity (5); dipeptide uniporter activity (1)
